Organism: Arabidopsis thaliana
Source: Gene Ontology annotations
Aspect: molecular function
Evidence codes: IBA biological aspect of ancestor; IDA direct assay; ISS sequence or structural similarity

Genes annotated directly (1):
- AT5G41760 (Nucleotide-sugar transporter family protein): enables, IDA PMID:18258224; IBA

Genes annotated directly: enables, ISS (4):
- AT2G43240 (Nucleotide-sugar transporter family protein)
- AT4G35335 (Nucleotide-sugar transporter family protein)
- AT5G65000 (Nucleotide-sugar transporter family protein)
- UTR6 (UDP-galactose transporter 6)

GO term: sialic acid transmembrane transporter activity
Enables the transfer of sialic acid from one side of a membrane to the other.
Identifier: GO:0015136
Parent terms: is a carbohydrate derivative transmembrane transporter activity
